Disease: Charcot-Marie-Tooth disease type 1C
Species: Homo sapiens
Database: Alliance of Genome Resources disease annotations
Description: A Charcot-Marie-Tooth disease type 1 that has material basis in heterozygous mutation in the LITAF gene on chromosome 16p13.
Identifier: DOID:0110151
Synonyms: Charcot-Marie-Tooth disease, demyelinating, type 1C; CHARCOT-MARIE-TOOTH DISEASE, TYPE IC; Charcot-Marie-Tooth neuropathy, type 1C; CMT1C; CMT, slow nerve conduction type C; hereditary motor and sensory neuropathy type 1C
Parent terms: is a Charcot-Marie-Tooth disease type 1; is a autosomal dominant disease
Evidence codes: IAGP association of genotype and phenotype; IEA electronic annotation

Associated genes (1):
- LITAF (lipopolysaccharide induced TNF factor): implicated via orthology, IEA based on Litaf (Mmu) | implicated, IAGP
